Pathway: Bile Acid Biosynthesis
Species: Rattus norvegicus
Database: SMPDB, Enrichment Map gene sets
Identifier: SMP0000035
Note: members projected from human orthologs

Genes (17):
Baat, Slc27a5, Cyp27a1, Acox2, Akr1d1, Akr1c1, Hsd3b7, Scp2, Lipa, Hsd17b4, Ch25h, Cyp7b1, Cyp39a1, Cyp7a1, Cyp8b1, Cyp46a1, Amacr
